Gene list: Tyrphostin AG 1478 TTD 00011607
Species: Homo sapiens
Database: Enrichr library DSigDB
Set type: genes related to a drug: targets, kinase assay hits, perturbation signatures and literature links
Resource: http://tanlab.ucdenver.edu/DSigDB/DSigDBv1.0/

Genes (11):
- ATAD5 (ATPase family AAA domain containing 5)
- CYP1A2 (cytochrome P450 family 1 subfamily A member 2)
- EGFR (epidermal growth factor receptor)
- GNAI1 (G protein subunit alpha i1)
- HSD17B10 (hydroxysteroid 17-beta dehydrogenase 10)
- MAPK1 (mitogen-activated protein kinase 1)
- MAPK14 (mitogen-activated protein kinase 14)
- NFKB1 (nuclear factor kappa B subunit 1)
- RGS12 (regulator of G protein signaling 12)
- STK33 (serine/threonine kinase 33)
- TDP1 (tyrosyl-DNA phosphodiesterase 1)
